Phenotype: Anarthria
Species: Homo sapiens
Database: Human Phenotype Ontology gene annotations
Description: A defect in the motor ability that enables speech.
Identifier: HP:0002425
Synonyms: Loss of articulate speech
Parent terms: is a Abnormal speech pattern

Genes with this phenotype in their diseases (26):
- ALDH18A1 (aldehyde dehydrogenase 18 family member A1): Autosomal dominant spastic paraplegia type 9A (ORPHA:447753, occasional)
- ALS2 (alsin Rho guanine nucleotide exchange factor ALS2): Juvenile amyotrophic lateral sclerosis (ORPHA:300605, occasional); amyotrophic lateral sclerosis type 2, juvenile (OMIM:205100, 2/3); Infantile-onset ascending hereditary spastic paralysis (ORPHA:293168, very frequent); 1 more
- ATP13A2 (ATPase cation transporting 13A2): Juvenile amyotrophic lateral sclerosis (ORPHA:300605, occasional); Kufor-Rakeb syndrome (ORPHA:306674, frequent); Kufor-Rakeb syndrome (OMIM:606693)
- DNAJC6 (DnaJ heat shock protein family (Hsp40) member C6): Atypical juvenile parkinsonism (ORPHA:391411, occasional)
- DST (dystonin): congenital myopathy 29 (OMIM:621510, 1/1)
- ERLIN1 (ER lipid raft associated 1): Juvenile amyotrophic lateral sclerosis (ORPHA:300605, occasional)
- FA2H (fatty acid 2-hydroxylase): Fatty acid hydroxylase-associated neurodegeneration (ORPHA:329308, frequent)
- FTL (ferritin light chain): neuroferritinopathy (OMIM:606159)
- FUS (FUS DNA/RNA binding protein): Juvenile amyotrophic lateral sclerosis (ORPHA:300605, occasional)
- GNE (glucosamine (UDP-N-acetyl)-2-epimerase/N-acetylmannosamine kinase): Juvenile amyotrophic lateral sclerosis (ORPHA:300605, occasional)
- KMT2B (lysine methyltransferase 2B): Dystonia 28 (ORPHA:589618, occasional)
- NAA60 (N-alpha-acetyltransferase 60, NatF catalytic subunit): basal ganglia calcification, idiopathic, 9, autosomal recessive (OMIM:620786, 2/9)
- PODXL (podocalyxin like): Atypical juvenile parkinsonism (ORPHA:391411, occasional)
- RRP12 (ribosomal RNA processing 12 homolog): Idiopathic Basal Ganglia Calcification 11 (OMIM:621452, 1/1)
- SIGMAR1 (sigma receptor chaperone 1): Juvenile amyotrophic lateral sclerosis (ORPHA:300605, occasional)
- SORD (sorbitol dehydrogenase): Juvenile amyotrophic lateral sclerosis (ORPHA:300605, occasional)
- SPG11 (SPG11 vesicle trafficking associated, spatacsin): Juvenile amyotrophic lateral sclerosis (ORPHA:300605, occasional)
- SPTLC1 (serine palmitoyltransferase long chain base subunit 1): Juvenile amyotrophic lateral sclerosis (ORPHA:300605, occasional)
- SPTLC2 (serine palmitoyltransferase long chain base subunit 2): Juvenile amyotrophic lateral sclerosis (ORPHA:300605, occasional)
- SYNE1 (spectrin repeat containing nuclear envelope protein 1): Juvenile amyotrophic lateral sclerosis (ORPHA:300605, occasional)
- SYNJ1 (synaptojanin 1): Atypical juvenile parkinsonism (ORPHA:391411, occasional)
- TARDBP (TAR DNA binding protein): Juvenile amyotrophic lateral sclerosis (ORPHA:300605, occasional)
- TBCE (tubulin folding cofactor E): Early-onset progressive encephalopathy-spastic ataxia-distal spinal muscular atrophy syndrome (ORPHA:496756, occasional)
- TRMT2B (tRNA methyltransferase 2B): Juvenile amyotrophic lateral sclerosis (ORPHA:300605, occasional)
- UBA1 (ubiquitin like modifier activating enzyme 1): Infantile-onset X-linked spinal muscular atrophy (ORPHA:1145, frequent)
- UBQLN2 (ubiquilin 2): Juvenile amyotrophic lateral sclerosis (ORPHA:300605, occasional)
